Disease: Fanconi anemia complementation group L
Species: Drosophila melanogaster
Database: Alliance of Genome Resources disease annotations
Description: A Fanconi anemia that has material basis in homozygous or compound heterozygous mutation in the PHF9 gene on chromosome 2p16.
Identifier: DOID:0111082
Synonyms: FANCL; FANCL-RELATED CONDITION
Parent terms: is a autosomal recessive disease; is a Fanconi anemia
Evidence codes: IEA electronic annotation

Associated genes (1):
- Fancl (fancl): implicated via orthology, IEA based on FANCL (Hsa)
